Transcription factor: AIRE (autoimmune regulator)
Species: Homo sapiens
Database: ChEA3 tissue library, urinary
Content: genes co-expressed with the factor in samples of this tissue

Co-expressed genes (300):
AF121897.4 MRPL51P2 USF1P1 BTF3P6 AC004022.8 DPRXP5 ANKRD34C RP11-718M20.5 RNGTTP1 FBXW11P1 MTCYBP21 VDAC2P1 RP11-2H8.3 RPL18AP2 HMGN1P2 NCSTNP1 RPL3P1 RP11-63A23.2 H2AZP1 SNRPGP13 RPS20P1 TCP10L2 RPL34P3 KRTAP19-8 TMEM97P1
FDX1P2 EXOSC3P1 AP001425.14 SLC6A6P1 MYL6P1 RNF6P1 METTL21AP1 ATP5MFP1 RIMKLBP1 KRTAP6-3 KRTAP20-4 KRTAP22-2 TIMM9P2 MTND6P21 TPTE KRTAP20-1 GAPDHP14 RPL12P9 RPL23P2 KRTAP6-1 KRTAP13-6P LLPHP2 KRTAP25-1 NDE1P2 SOD1P3
KRTAP20-3 AP000563.2 PSMD4P1 MTND5P1 TUBA3C HMGN1P36 KRTAP19-6 THUMPD1P1 RPL37P4 UMODL1 SNRPGP4 ZNF299P KRTAP20-2 TUBAP1 RP11-382J24.2 RPS5P2 RBPMSLP KRTAP24-1 SLC25A15P5 BTF3P12 AF165138.7 PRM1 RP11-305O4.2 RPS26P4 KRTAP21-3
PODNL1 PCBP2P1 AP000244.11 H2AZP3 H2BC1 RIMKLBP2 TNP1 CCT8P1 AP000275.64 DEFB123 KRTAP27-1 AC019181.3 RPS5P3 KRTAP13-1 HSF2BP TCP10L3 BX072566.1 CETN1 RPS9P1 TCP10L TEX44 BRWD1 RP11-438N5.2 TRAPPC10 MAPK6P2
SRSF9P1 RPSAP64 POTEB3 DYRK1A RBMX2P1 SNX19P3 DNMT3L GRIK1 H2AC1 UBASH3A DSTNP1 RP11-340I6.6 BOD1L2 EIF4A1P8 POLR2CP1 RP11-520B13.8 USP25 POM121L10P KCNE2 GAPDHP16 DSCR8 KRTAP6-2 KRTAP11-1 AL356585.1 AL356585.2
RP11-454L9.2 TEKT4 LCA5L TSPEAR RSPH1 HMGN1P3 DIP2A ITSN1 RP11-252I14.2 KRTAP21-2 TRPM2 PPP1R2P2 CDK4P1 KRTAP7-1 KRTAP19-11P KRTAP19-7 C16orf82 CXADRP2 VN1R8P SIM2 AC023491.2 IFNAR2 SNX33P1 MRAP CH507-9B2.1
SMIM11 AP000949.1 KCNE1 TMPRSS3 ERLEC1P1 MAPK6P3 LOC102723475 DSCAM BNIP3P37 SSR4P1 C21orf140 RPL39P40 CLDN14 SYNJ1 SETD4 BP-21201H5.1 SNTN RP11-403B2.10 PCBP3 MCM3AP AP000275.65 KRTAP26-1 CH507-9B2.9 AL354822.1 LRRC3
DOP1B MAP3K7CL CHODL PPP1R2B PRDM15 RPL31P1 H2AZP4 RP11-492M19.3 ACTL7B IGHV1OR15-1 RP11-294C11.4 YBEY ABCG1 AP001506.1 CFL1P1 IL10RB OR10G7 USP16 RBM11 PDHA2 UBQLN3 AP000295.9 C2CD2 ADARB1 BP-2171C21.6
RPS20P4 FAM3B CYCSP41 CBR3 RP11-139E19.2 AP000322.53 CH507-396I9.3 MSANTD2 SLC5A3 CLEC19A HEMK2 CH507-9B2.5 FAM86B3P RP11-323I15.2 RP11-432N13.2 RP11-235E17.2 LTN1 RPS26P31 RP11-51E20.1 WDR4 SH3BGR IGHV1-69-2 MRPS6P2 SLC25A15P4 RWDD2B
EPCIP ICOSLG MSANTD2P1 HUNK RIPPLY3 NCAM2 DNAJC28 IGSF5 POFUT2 MORC3 RPL3P6 PKNOX1 HLCS PIGP VPS26C EVA1C ITGB2 LIPI AL662852.1 AL929561.1 BX248413.1 CR388407.1 CR547123.1 CR933783.1 TTC3P1
PDE9A TEKT4P2 OLIG1 RFTN1P1 EXOSC3 POM121L1P KIAA0825 TEX101 JAM2 PDXK RP11-157K17.5 C21orf58 SMIM11B SCAF4 DONSON C21orf91 PAXBP1 CYYR1 S100B CLIC6 TMEM50B BTG3 COL19A1 SAMSN1 CTD-2542C24.2
NMUR1 MRPL39 BACH1 CNPY1 CCNB3P1 MTRES1 RP11-169K17.2 PPM1D ZNRF4 IMPDH1P10 CFAP410 SNX18P9 RPL39P3 SPATC1L MIS18A AP000403.3 PRMT2 SLX9 SLC19A1 ANKRD20A1 NCF1 KRTAP22-1 CCL28 SLC25A15P3 RP11-529P9.1
